GO term: iodide transmembrane transporter activity
Species: Gallus gallus
Database: Gene Ontology annotations
Description: Enables the transfer of iodide ions from one side of a membrane to the other.
Identifier: GO:0015111
Parent terms: is a monoatomic anion transmembrane transporter activity
Child terms with annotated genes: sodium:iodide symporter activity (1)
Aspect: molecular function
Evidence codes: IBA biological aspect of ancestor; IEA electronic annotation

Genes annotated directly (1):
- MFSD8 (major facilitator superfamily domain containing 8): enables, IBA; IEA

Genes annotated directly: enables, IEA (4):
ANO1, SLC26A4, SLC5A5, SLC5A6
